Organism: Mus musculus
Source: Enrichr library Allen Brain Atlas
Set type: genes expressed above or below the brain average in a brain structure
Resource: http://www.brain-map.org/

Up-regulated or higher (301):
Airim, F8, Tnfsf15, Cd93, Gys2, Aebp1, Stc2, Icam1, Tle4, C5ORF45, Lyg1, Hgd, Dsc3, Zfp74, Arl13a, Plpp7, Itgb7, Neurod6, Fbxl5, Pnmt, Fbln1, Fn1, Akap3, Slc16a12, Tnfrsf13c,
Abca13, Csf1r, Fdx1, Atp7a, Pilrb1, Nr3c2, Gdf15, Ccl24, Slc25a47, Kif15, Rag1, Gng12, Zkscan17, C2cd4c, Wnt10a, Tspo2, Slc24a1, Antxr1, Ppara, Inhbe, Slc67a1, Tmem160, Gpr146, Pde3b, Adam29,
Haus7, Slc26a1, Bst1, Cpa4, LOC102723903, SLCO1A2, Zfp64, Irf1, Tmem44, Tox, Il18r1, Il1f10, Hlf, Dok5, Ptbp1, Gli3, Rai14, Ccn3, Sephs1, Satb1, Fabp6, Llph, Papln, Fat4, Rdm1,
Pgm2, Or5ar1, Adam20, CXORF23, Ms4a8a, Hoxd13, Slc17a4, Tmem95, Slamf6, Fam98a, Col23a1, Ms4a3, Prrg4, Wnt5b, Cercam, Pole, Pou4f2, Cdk2, Hgf, Slc22a8, Slc14a2, Il21, Gpr33, Six6, Slc17a3,
Higd1c, Fgr, Fcer2a, Taar9, Igsf9b, Usp36, Or4d5, Paox, Ube2w, Msr1, Rgn, Lrrc19, Npm3, Amhr2, Ccnyl1, Arsk, Sinhcaf, Creb5, Myl2, Thbs4, Arhgap29, Bpifa2, Rell1, Tmem82, Il20rb,
Or9a2, Ntsr2, Gata3, Mfsd2b, Ccin, Prss38, Abraxas1, Tmem240, Tgs1, Tesmin, Six5, Entpd1, Fam72a, Tmem236, Igfbp4, Cdc25c, Satb2, Cdh20, Lipn, S100a6, Csf2ra, Fbn2, Slc22a6, Nrp1, Ndst3,
Ccnd3, Ccn1, Dll4, Astl, Atp12a, Dydc1, Rnf111, Ston1, Erbin, Klkb1, Tmod4, Alx3, Znrf4, Tdrd1, Pcdha9, Hoxc10, Dkk3, Tube1, Slc22a2, Agbl3, Pkhd1l1, Btla, Zbtb16, Rhcg, Rxfp1,
Cd300lf, Abcc4, Opn1sw, Lcn2, Lrig3, Wdr11, Kcnd1, Hrh1, Uba1, Doc2a, Foxd1, Commd2, OR11L1, Lct, Mybl1, Trmt9b, Abcb6, Hpx, Dut, Polr2c, Hsd11b2, CXORF66, Cpb2, Arhgap25, C1qb,
Arhgap28, Elovl7, Bpifb2, Dlgap1, Cd34, Commd8, Nrm, Spib, Frem2, HIST2H2BF, Enam, Bmper, Ccl4, Krt36, Slc6a12, Nfix, OR8H1, Itga5, Efemp1, Fbxl7, Alkbh4, Ier5, Lgals4, Col5a1, Slamf1,
Slc15a1, Clec12a, Trib2, Nrk, Alg14, Edn1, Atf7, Lipm, Slc39a11, Plxna3, Trhde, Rem1, Capn13, Iqcf5, Tnfrsf14, Nr1h3, Gpr161, Nr4a1, Cbr3, Il7r, Nup160, Ankrd53, Xrcc3, Rbm18, Rln3,
Dlx4, Clu, Myom1, Khdrbs3, Pfas, Ccn2, C9ORF43, Chst9, Tmem221, Rhbg, Hsd17b6, Rbl1, Cdh1, Zscan10, Ctsw, Nr0b2, Pawr, Or56a4, Vezf1, Mylip, ACSM2A, Gale, Myh4, Elf1, Serpinb12,
P2rx1, Marveld1, Nr0b1, Parp12, Tekt5, Upf3b, Or1b1, H1f6, Fcgrt, Fgd5, ZNF558, Gadd45b, Id3, Smoc1, SAA2-SAA4, CYP2F1, Cplx3, Thbd, Pdlim1, Id2, Kiss1r, B3galt2, Ifitm3, Vsig2, S100g,
Parvg

Down-regulated or lower (300):
Alppl2, Col2a1, Mycbpap, Mmp15, Nfatc1, Wee2, SULT1C3, Emcn, Tm9sf4, C4ORF33, Lmx1b, Stx17, Lgals8, Zfp521, Tafa5, Sync, Ccndbp1, Bcl2, Akr1b10, Top3b, Pak1ip1, Kpna2, C16ORF54, Birc5, Fhad1,
Dnajb4, Cnga2, Med19, Rimkla, Cdh4, Haus8, Emilin3, Garin5a, Golgb1, Tbc1d10c, Dennd1b, Mreg, Slc17a2, Mia2, Sfrp2, Musk, Glo1, Cyb561d2, Tmcc2, Pkd2l2, Loxl3, Prkca, Hpcal1, Morc3, C17ORF80,
Gkap1, Rpp21, Riox2, Zdhhc22, Dhrs13, Lmcd1, Gtf2h2, TAS2R16, Xirp2, Adam11, Gtf3c6, Rtl5, Tkt, Mrpl19, Apbb2, B3gat3, Tbcd, Adamts5, Mmp7, Hebp2, Fig4, Plekhm3, Mpnd, Nat10, Ppcdc,
Rhbdf2, Itgb1bp1, Unc5cl, Ufsp1, Ubfd1, Creb3l1, Nhlh2, Atg9b, Eppk1, Grhl2, Smpd2, Ears2, Cbln4, Ptrh2, Isoc1, Mrps23, Bbs7, Capn5, Elof1, Arl10, Enox2, Utp18, Slc5a3, Endou, Lsm10,
Rtl3, Sgo2a, Rassf2, Rbp7, Nucb1, Mif, LGALS9B, Kif3a, Ldhd, Galnt1, Gtf2ird1, Klk6, Ascc2, Radil, Atp11a, Tbrg4, Grem1, Abhd4, Tmpo, Spef1, Cdr2, Tyw3, Hacd4, Agfg2, Eif2ak1,
Txndc5, P2ry13, Msx2, Col15a1, Plk3, TNFRSF10A, Skic3, Cd5l, Peg10, Trip11, Ankrd6, Slc38a10, Scrib, Tbxas1, Rpp30, Srd5a3, Tmem186, Slc38a7, Tonsl, Gys1, C2ORF68, Aurkb, Nudt1, Ddx47, Mesd,
Drc10, Elp3, Lsm3, Zfp598, Mrps2, Phox2a, Zc3h8, Nrbp1, Fam20c, Gnb3, Arrdc2, Bdkrb1, Bbox1, Tfpi, Bpnt2, Dydc2, Stk10, Spn, Mrps22, Timm23, Kti12, Rps6ka6, Haus2, Lsm2, Dennd2c,
Tada2b, Siglece, Hlx, Gpc5, Ublcp1, Krtcap2, C1ORF85, Ythdc1, Apc2, Polk, Plg, Dct, Hlcs, Lin9, Phb1, Uso1, Cxcl3, Cxcl10, Ift52, Slc25a25, Mettl21a, Usp8, Apol6, C1ql4, Gpr107,
Mttp, Kdm5d, Traf5, Nit2, Ly6g6c, Akap8, Gas2l1, Cacng4, Ostc, Zfp608, Sc5d, Abcc6, Tmed3, Mrpl13, Zbtb7c, Etfdh, Kcng2, Dmbt1, Eif2b3, NAT6, C2ORF42, Fggy, Zfand2a, Scamp3, Hmga1,
Myh10, Qtgal, Fastkd2, Dera, Use1, Card9, Ndufaf1, Rhov, Gtf3c5, Idh2, Ufd1, Lgr5, Gatad1, Fmnl3, Riok1, Srbd1, Mrpl54, Fut4, Noc3l, Zmpste24, Ech1, Nhs, Mbip, Rala, Pdk4,
Dnaja4, Vps11, Capza1, Dram1, Ube2t, Rfxank, Fat1, Insl5, Gimap4, Nsrp1, Trim24, Fosl1, Haus4, Hdac6, Agrn, Zfp219, Lrch1, Spryd4, Fbxl4, Jkamp, Zfp503, C14ORF166, Adhfe1, Myc, Traf7,
Galnt2, Klhl29, Pgrmc2, Odf2l, Orai1, Pla2g6, Evx1, Dach2, Exog, Cntln, Pappa2, Fads3, Tas2r138, Nme2, Adamtsl2, Vav1, Pigf, Timcc, Cep120, Crybg2, Eif3f, Fabp5, Spata7, Prkdc, Zfp462

Gene set: Postsubiculum
